microRNA set: GO0048260 positive regulation of receptor mediated endocytosis
Species: Mus musculus
Database: miEAA, miRWalk GO mature

microRNAs (12):
- mmu-let-7b-5p
- mmu-miR-124-3p
- mmu-miR-136-5p
- mmu-miR-149-5p
- mmu-miR-15a-5p
- mmu-miR-181a-5p
- mmu-miR-26a-5p
- mmu-miR-297a-5p
- mmu-miR-340-5p
- mmu-miR-362-5p
- mmu-miR-425-5p
- mmu-miR-9-5p
